ZNF676
Homo sapiens, Harmonizome dataset Pathway Commons Protein-Protein Interactions

zinc finger protein 676.  (NCBI Entrez Gene Database, 163223)

Link: http://www.ncbi.nlm.nih.gov/gene/163223
Set type: interacting protein
Association: protein-protein associations from low-throughput or high-throughput protein-protein interaction data
Measurement: association by data aggregation

Genes (48):
SACS, ATP5F1A, RPLP0, HNRNPR, SNRPA, FASN, PLS3, TUBA1C, A2M, CPSF6, SEC24C, MYL12A, CARM1, CENPE, PSMD2, FLNC, RPL13A, KRT5, SAFB, MAP1A, HNRNPL, RPSA, UPF2, S1PR5, DHX9,
H1-3, KRT6C, UBC, HNRNPA3, NONO, HNRNPK, HNRNPCL1, SYNCRIP, ZBTB4, RPL24, HNRNPAB, RPL3, GOLGA4, EEF1A1, VCP, RPL12, CCT8, FUS, CAD, HSP90AB1, HSPA5, UACA, TP63
